GO term: regulation of protein secretion
Species: Gallus gallus
Database: Gene Ontology annotations
Description: Any process that modulates the frequency, rate or extent of the controlled release of a protein from a cell.
Identifier: GO:0050708
Parent terms: is a regulation of protein transport; is a regulation of secretion by cell
Regulates: regulates protein secretion
Child terms with annotated genes: negative regulation of protein secretion (30); positive regulation of protein secretion (54); regulation of insulin secretion (60); regulation of Wnt protein secretion (4); regulation of adiponectin secretion (3); regulation of secretion of lysosomal enzymes (1); regulation of renin secretion into blood stream (1); regulation of matrix metallopeptidase secretion (2)
Aspect: biological process
Evidence codes: IBA biological aspect of ancestor; IEA electronic annotation; IEP expression pattern

Genes annotated directly (5):
- P3H1 (prolyl 3-hydroxylase 1): involved in, IEA
- TGFB1 (transforming growth factor beta 1): involved in, IEP PMID:15269104
- DNAJC1 (DnaJ heat shock protein family (Hsp40) member C1): involved in, IEA
- KRT40 (keratin 40): involved in, IEA
- RHBDF2 (rhomboid 5 homolog 2): involved in, IBA

Further genes annotated to more specific terms (99):
A0A8V0X7R9, A0A8V0XY91, A0A8V0YJ50, A0A8V0ZHM1, A0A8V0ZSH6, AACS, ABCC8, ABCG1, ADAM9, ADCY5, ADCY8, ADRA2A, ANKRD1, ARF6, ATP13A2, BRSK1, C1QTNF3, C2CD2L, CACNA2D1, CACNG4, CAPN10, CCN3, CD200, CD2AP, CHGA,
CLOCK, DNM1L, DOC2B, DRD2, DRD4, EFNA5, ERP29, FAM3D, FGB, FGG, FOXO1, FRMD4A, FUT10, FUT11, G6PC2, GCG, GCK, GIP, GNAZ, GOLPH3L, GPER1, GPRC6A, HADH, HNF4A, HTR1F,
IGF1, IL6, INFG, INHBB, ISL1, KCNJ11, KCNK16, KLF7, LOC107051846, LRRC8A, MCU, MLXIPL, MTNR1B, MYH10, NEUROD1, NOS2, NR1D1, NR1H3, PICK1, PPID, PTPN23, RAB11FIP1, RAB11FIP3, RAC1, RBP4,
REST, RFX6, RHBDF1, RSAD2, SERGEF, SIRT4, SLC2A2, SRRM3, SSTR5, STXBP4, SYT4, SYT7, SYTL4, TCF7L2, TGFB2, TGFB3, TGFBR2, TLR4, TM7SF3, TMED10, TMEM181, TRPM5, VPS35, WLS
